Organism: Caenorhabditis elegans
Source: WormBase phenotype annotations

Genes whose perturbation gives this phenotype (24):
- cat-2 (Biopterin-dependent aromatic amino acid hydroxylase family profile domain-containing protein;Tyrosine 3-monooxygenase): (allele) WBPaper00045567
- dos-1 (Delta and osm-11 homolog protein 1): (allele) WBPaper00038400
- dos-2 (Delta and OSM-11-like): (allele) WBPaper00038400; (RNAi) WBPaper00038400
- eat-4 (Major facilitator superfamily (MFS) profile domain-containing protein;putative vesicular glutamate transporter eat-4): (allele) WBPaper00003408
- F10C2.10 (ncRNA): (allele) WBPaper00037875
- F10C2.3 (Sulfatase domain-containing protein): (allele) WBPaper00037875
- glp-1 (glp-1/Notch intracellular domain): (allele) WBPaper00038400; (RNAi) WBPaper00038400
- grk-2 (G protein-coupled receptor kinase 2): (allele) WBPaper00013467; (allele) WBPaper00035961
- heri-1 (Chromo domain-containing protein): (allele) WBPaper00028963
- lag-2 (Protein lag-2): (allele) WBPaper00038400
- lin-12 (lin-12/Notch intracellular domain): (RNAi) WBPaper00038400
- lst-1 (Lateral signaling target 1 protein): (allele) WBPaper00038400
- mpk-1 (Mitogen-activated protein kinase mpk-1): (allele) WBPaper00037875
- nlg-1 (Carboxylesterase type B domain-containing protein;Neuroligin-1): (allele) WBPaper00035615
- ocr-2 (Ion transport domain-containing protein): (allele) WBPaper00035961
- osm-11 (Notch ligand osm-11): (allele) WBPaper00038400; (RNAi) WBPaper00038400
- osm-7 (uncharacterized protein): (allele) WBPaper00038400; (RNAi) WBPaper00038400
- osm-9 (Ion transport domain-containing protein): (allele) WBPaper00035961
- pkc-1 (Protein kinase C;Protein kinase C-like 1B): (allele) WBPaper00037875
- rgs-3 (RGS domain-containing protein;Regulator of G-protein signaling rgs-3): (allele) WBPaper00028963; (RNAi) WBPaper00028963
- scc-2 (Nipped-B-like protein scc-2): (allele) WBPaper00045567
- W02B3.8 (ncRNA): (allele) WBPaper00035961
- ZK507.7 (ncRNA): (allele) WBPaper00038400
- ZK507.t1 (tRNA-Asn): (allele) WBPaper00038400

Phenotype: octanol chemotaxis defective
Failure to execute the characteristic response to 1-octanol as defined by control animals. In C.elegans 1-octanol is typically a repellant.
Identifier: WBPhenotype:0000412
Parent terms: is a odorant negative chemotaxis defective; is a octanol chemotaxis variant
